Organism: Mus musculus
Source: Mouse Genome Informatics, Mammalian Phenotype annotations of single-gene genotypes

Genes whose perturbation gives this phenotype (1):
- Lgals1 (lectin, galactose binding, soluble 1): Lgals1<tm1Rob>/Lgals1<tm1Rob> PMID:15733626

Further genes annotated to more specific terms (238):
Cldn14, Osbpl2, Cldn9, m12Anu, Sod1, Cldn11, Ror2, Lrp6, Otog, Eps8, Nr2f1, Sec24b, Srrm4, Slc7a14, Triobp, Hes1, Jag1, Naglu, Myo15a, Clic5, Kcne1, nmf118, Gpsm2, Ush2a, Insc,
Klc2, Mkks, Fscn2, Etv1, Cm, Gata3, Ap1g1, Egr3, Ercc8, Bbs1, Tshr, Slc4a7, Kcnq1, Dvl3, Chd7, Col11a1, Eya1, Atoh1, Mir96, Gfi1, Hgf, S1pr2, Cib2, Notch1, Slc7a8,
Wfs1, Slc17a8, P2rx2, Ntrk1, Cdkn1b, Alg10, Crsl, Cdc14a, Fgf10, Grxcr2, Esr2, Ripor2, Sun1, Cdkn2d, Ntf3, Wbp2, Cc2d2a, Vangl1, Runx3, Jag2, Atp2b2, Pls1, Stk32a, Gjb6, Slc1a3,
Strc, Mpv17, Nrg1, Ush1g, Tprn, Elp1, Pdzd7, Calca, Loxhd1, Espn, Hmx3, Atp8b1, Nog, Espnl, Gabrb3, Ngfr, Slc12a7, Erbb2, Pou4f3, Fzd4, Slc26a5, Ror1, Apoe, Shc1, Otof,
Ush1c, Lama2, Tub, Atf2, Vangl2, Nfkb1, Lhfpl5, Fgf20, Slc19a2, Etv4, Grid1, Ret, Cacng2, Pknox2, Fat4, Eps8l2, Polg, Gsdme, Ercc6, Fgfr1, Pou1f1, Mctp1, Casp3, Hes5, Thra,
Fgfr3, Map3k1, Nptn, Psap, Slc44a2, Slc12a6, Myo7a, cir, Clrn1, mix, Bace1, Myo6, Smpx, Tecta, Ppip5k2, Actg1, Spry2, Pcdh15, Bmp4, Ntrk3, Adgrv1, Pou3f4, Gabra5, Bbs4, Slc26a4,
Tmc1, Emx2, Gabrb2, Pax8, Grxcr1, Tmie, Marveld2, Cdh23, Rdx, Klhl18, Tomt, Usp53, Synj2, Whrn, Dst, Actb, Camk2a, Ocm, Acan, Hoxb2, Lmx1a, Cobl, Ildr1, Chrna9, Ucn,
Cachd1, Scarb2, Mks1, Atp6v1b1, Ntrk2, Six1, Syne4, Cys1, Fbxo2, pvt, Kit, Ndp, Kcnma1, Wdpcp, Slitrk6, Tmem63b, Slc25a13, rda, Myo3b, Mitf, Ptk7, Thrb, Kcnq4, Msrb3, Slc12a2,
Ptprq, Gfra1, Baiap2l2, Ankrd6, Bdnf, Tmem43, Itga8, Gy, Hmx2, Lrrn1, Tmtc4, Elmod3, Celsr1, Chrna10, Gpx1, Rest, Scrib, Mcoln3, Cacna1d, Elmod1, Cmah, Hr, Idua, Prickle1, Kcnj10,
Ercc1, Cib3, Ednrb, Gdnf, Barhl1, Gas2, Tmprss3, Bsn, Igf1r, Myo3a, Sox2, Dchs1, Mif

Phenotype: abnormal mechanoreceptor morphology
anomaly in the receptors of the body, usually nerve termini, that respond to mechanical pressure or distortion
Identifier: MP:0000972
Parent terms: is a abnormal somatic sensory system morphology
Child terms with annotated genes: abnormal hair cell morphology (222); abnormal cutaneous/subcutaneous mechanoreceptor morphology (5); abnormal skeletal muscle mechanoreceptor morphology (15)
